Organism: Saccharomyces cerevisiae S288C
Source: Gene Ontology annotations
Aspect: molecular function
Evidence codes: IEA electronic annotation; ISS sequence or structural similarity

Genes annotated directly (1):
- PXP1 (putative indolepyruvate decarboxylase family protein): enables, IEA; ISS

GO term: 2-hydroxyacyl-CoA lyase activity
Catalysis of the reaction: a 2-hydroxy fatty acyl-CoA = a fatty aldehyde + formyl-CoA. The reaction acts on 2-hydroxy-3-methyl-branched fatty acyl-CoA and 2-hydroxy-long-chain fatty acyl-CoA.
Identifier: GO:0106359
Parent terms: is a aldehyde-lyase activity
